GO term: transcription export complex
Species: Arabidopsis thaliana
Database: Gene Ontology annotations
Description: The transcription export (TREX) complex couples transcription elongation by RNA polymerase II to mRNA export. The complex associates with the polymerase and travels with it along the length of the transcribed gene. TREX is composed of the THO transcription elongation complex as well as other proteins that couple THO to mRNA export proteins. The TREX complex is known to be found in a wide range of eukaryotes, including S. cerevisiae and metazoans.
Identifier: GO:0000346
Synonyms: TREX complex
Parent terms: is a nuclear protein-containing complex
Child terms with annotated genes: THO complex part of transcription export complex (5)
Aspect: cellular component
Evidence codes: IBA biological aspect of ancestor

Genes annotated directly (1):
- DWA1 (DWD (DDB1-binding WD40 protein) hypersensitive to ABA 1): part of, IBA

Further genes annotated to more specific terms (5):
TEX1, THO1, THO2, THO5, THO7
